glutamyl aminopeptidase activity
Mus musculus, Gene Ontology annotations

Catalysis of the release of a N-terminal glutamate (and to a lesser extent aspartate) from a peptide.

Identifier: GO:0004230
Parent terms: is a aminopeptidase activity
Aspect: molecular function
Evidence codes: IEA electronic annotation; ISO sequence orthology; ISS sequence or structural similarity

Genes annotated directly (1):
- Enpep (glutamyl aminopeptidase): enables, IEA; ISS; ISO
